STOMATOCYTOSIS I
Homo sapiens, DisGeNET, all sources

UMLS: C1861455
Class: Disease or Syndrome

Score 0.3 or more (1):
RHAG

Score below 0.1, mostly text-mined (19):
CPAP STOM COPD ACP3 ATP7A NOS3 REG3A POMC TFRC ASAP2 PIEZO1 MRPS30 PAPOLA PDAP1 TUSC2 DESI1 ASAP1 MTPAP SLC35G1
